Cell type: Neural cells, Periosteum
Species: Deer
Database: singleCellBase
Subtypes: Neural stem cells
Papers: Single-cell transcriptome provides novel insights into antler stem cells, a cell type capable of mammalian organ regeneration
Tissue: Periosteum

Markers, PMID 30673893 (3):
ID2, VIM, NES
